# CecR

Organism: Escherichia coli K-12
Source: iModulonDB, PRECISE 278
Method: independent component analysis of RNA-seq profiles; genes with weights of opposite sign move in opposite directions

Genes (5):
- cecR (DNA-binding transcriptional dual regulator CecR): weight -0.272
- ybhG (HlyD_D23 family protein YbhG): weight +0.229
- ybhF (ABC exporter ATP binding subunit YbhF): weight +0.203
- ybhS (ABC exporter membrane subunit YbhS): weight +0.201
- ybhR (ABC exporter membrane subunit YbhR): weight +0.199

Regulator: CecR
Function: Related to antibiotic sensitivity
Category: Stress Response
